# embryonic digit morphogenesis

Organism: Gallus gallus
Source: Gene Ontology annotations
Aspect: biological process
Evidence codes: IEA electronic annotation; IMP mutant phenotype; ISS sequence or structural similarity

The process, occurring in the embryo, by which the anatomical structures of the digit are generated and organized. A digit is one of the terminal divisions of an appendage, such as a finger or toe.

Genes annotated directly (4):
- FGF8 (fibroblast growth factor 8): involved in, IMP PMID:17889828
- IHH (indian hedgehog): involved in, ISS
- SHH (sonic hedgehog): involved in, IEA; ISS
- TBX3 (T-box transcription factor 3): involved in, IEA; ISS

Genes annotated directly: involved in, IEA (10):
ECE1, HDAC1, INTU, MAP3K20, NOG, OSR1, PRICKLE1, SALL1, TBX2, WDPCP

Further genes annotated to more specific terms (1):
- MSX1 (msh homeobox 1)

Identifier: GO:0042733
Parent terms: is a embryonic morphogenesis; part of embryonic limb morphogenesis
Child terms with annotated genes: embryonic nail plate morphogenesis (2)
